# GOMF_PEPTIDE_YY_RECEPTOR_ACTIVITY

Organism: Homo sapiens
Source: MSigDB 2026.2.Hs, GO molecular function

peptide YY receptor activity

Members (5):
NPY1R, NPY2R, NPY4R, NPY4R2, NPY5R

Exact source: GO:0001601
